GO term: diamine oxidase activity
Species: Macaca mulatta
Database: Gene Ontology annotations
Description: Catalysis of the reaction: a diamine + H2O + O2 = a monoamine + NH4+ + H2O2.
Identifier: GO:0052597
Synonyms: diamine:oxygen oxidoreductase (deaminating) activity
Parent terms: is a oxidoreductase activity, acting on the CH-NH2 group of donors, oxygen as acceptor
Child terms with annotated genes: putrescine oxidase activity (1); histamine oxidase activity (1)
Aspect: molecular function
Evidence codes: IBA biological aspect of ancestor; IEA electronic annotation

Genes annotated directly (1):
- AOC1 (amine oxidase copper containing 1): enables, IBA; IEA
